# MP:0000266 abnormal heart morphology

Organism: Mus musculus
Source: Enrichr library MGI Mammalian Phenotype 2017
Set type: genes associated with a phenotype

Genes (224):
Fam151a, Foxp4, Crbn, Bmp10, Hadhb, Ighmbp2, Tlr2, Sos1, Efnb2, Pepd, Map3k7, Thbs1, Mtmr14, Rb1cc1, Hmgcl, Sgcd, Ryr2, Rela, Mir1a-2, Meis1, Ednra, Gpr65, Ldb1, Cnot3, Ssbp2,
Asxl2, Pla2g15, Kcnn4, Foxo1, Acadvl, Smad6, Med1, Pcnt, Ucn3, Rassf8, Hdac2, Lefty1, Rhbdf1, Jup, Ptpn11, Tbx5, Nkx2-5, Lta, Cxcr4, Cenpa, Fzd7, Galnt3, Ap4e1, Gja1, Clu,
Pdcd1, Frs2, Ephb4, Des, Casp8, Slc25a3, Adamts9, Ntf3, Rcan1, Hira, Pofut1, Ldb3, Axin2, Cited2, Tmem100, Nfatc1, Nos2, Txnrd2, Dnah11, Fbln1, Cyp51, Abl1, Pdgfrb, Tk2, Diaph2,
Gja5, Gpld1, Trim54, Ptk2, Map3k3, Flna, Mb, Cyp26a1, Shox2, Qki, Serpinc1, Nexn, Mecom, Kdm6a, Phc1, Rad17, Dhrs3, Atrx, Tbx18, Ift46, Slc8a1, Ncf1, Thbd, Vav2, Tax1bp1,
Grhl2, Ppp3r1, Cripto, Nr6a1, Nampt, Cdkn1a, Ywhae, Nphp3, Igf2, Itgb1, Lefty2, Pitx2, Ndufs7, Pikfyve, Ncoa6, Tcf21, Acvrl1, Mapk1, Has2, Fes, Lmna, Mthfd1, Egln1, Ubp1, Gata4,
Dbh, Il6, Gbe1, Terb1, Fgf16, Ppp1r13l, Itgb8, INS, Ackr3, Hspb8, Thbs4, Lancl2, Vcp, Nipbl, Dock1, Kdm2b, Dnah5, Plagl1, Mybpc3, Nrg1, Sufu, Itgav, F3, Gabrr2, Kdm5c,
CSHL1, Pibf1, Cabp4, Mrtfb, Bpifb1, Csrp3, Cert1, Hras, mt-Co1, Fn1, Myh6, Kras, Invs, Pds5b, Hand1, Ptk7, Cdk9, Crkl, Fjx1, Hoxb4, Baz1b, Acadl, Plat, Kl, Ciapin1,
Ddr2, Fbn1, Pcsk5, Itpa, Numb, Pex7, Msantd1, Prokr1, Crebbp, Kat6a, Sema3d, Kcnh2, Mylk3, Prdm16, Nos3, Sgpl1, Pdlim5, Tead1, G6pdx, Hsd17b7, Atn1, Ahr, Gpank1, Hacl1, Cd83,
Folr1, Epm2a, Dnm1l, Ccp110, Vegfa, Dkk4, Dll1, Srd5a3, Kifap3, Rxra, Pds5a, Nudt19, Pkp2, Nr1d2, Lypd6, Eaf2, Timp3, Sgsh, Txndc5, Entpd8, Shh, Epas1, Epor, Rbl2
